# dilated cardiomyopathy 1U

Organism: Xenopus tropicalis
Source: Alliance of Genome Resources disease annotations
Evidence codes: IEA electronic annotation

A dilated cardiomyopathy that has material basis in mutation in the PSEN1 gene on chromosome 14q24.3.

Associated genes (1):
- psen1 (presenilin 1): implicated via orthology, IEA based on PSEN1 (Hsa)

Identifier: DOID:0110455
Synonyms: CMD1U
Parent terms: is a autosomal dominant disease; is a dilated cardiomyopathy
